microRNA set: GUCUGGU
Species: Mus musculus
Database: miEAA, miRBase Seed family mature

microRNAs (1):
mmu-miR-344d-2-5p
